# class I DNA-(apurinic or apyrimidinic site) endonuclease activity

Organism: Candida parapsilosis CDC317
Source: Gene Ontology annotations
Aspect: molecular function
Evidence codes: IEA electronic annotation

Catalysis of the cleavage of an AP site 3' of the baseless site by a beta-lyase mechanism, leaving an unsaturated aldehyde, termed a 3'-(4-hydroxy-5-phospho-2-pentenal) residue, and a 5'-phosphate.

Genes annotated directly (1):
- NTG1 (bifunctional N-glycosylase/AP lyase): enables, IEA

Identifier: GO:0140078
Synonyms: AP site-DNA 5'-phosphomonoester-lyase activity; class I DNA-(apurinic or apyrimidinic site) lyase activity; DNA-(apurinic or apyrimidinic site) 5'-phosphomonoester-lyase activity; DNA-(apurinic or apyrimidinic site) lyase activity
Parent terms: is a DNA-(apurinic or apyrimidinic site) endonuclease activity; is a carbon-oxygen lyase activity
